Organism: Saccharomyces cerevisiae S288C
Source: Gene Ontology annotations
Aspect: biological process
Evidence codes: IEA electronic annotation

Genes annotated directly (1):
- OAC1 (Oac1p): involved in, IEA

GO term: malonic acid transmembrane transport
The directed movement of malonic acid across a membrane.
Identifier: GO:1901553
Synonyms: malonic acid membrane transport
Parent terms: is a malonic acid transport; is a carboxylic acid transmembrane transport
